TMUB2 (Homo sapiens): relations recorded in curated interaction databases

TMUB2 interacts with APBB2 (IntAct) [PMID 32814053]; AQP6 (IntAct/BioGRID) [PMID 32296183]; ARL13B (IntAct/BioGRID) [PMID 32296183]; ATXN1 (IntAct) [PMID 32814053]; BCL2L13 (IntAct/BioGRID) [PMID 25416956]; CANX (BioGRID) [PMID 35271311]; CD79B (IntAct/BioGRID) [PMID 28514442, 33961781]; CHAT (IntAct) [PMID 32814053]; CHRNE (BioGRID) [PMID 33961781]; DCTN1 (IntAct) [PMID 32814053]; DIPK1A (BioGRID) [PMID 33961781]; DMWD (IntAct) [PMID 32814053]; DPEP1 (IntAct/BioGRID) [PMID 28514442, 33961781]; DUSP3 (BioGRID) [PMID 33961781]; EDEM1 (BioGRID) [PMID 32423001]; ERGIC3 (IntAct/BioGRID) [PMID 32296183]; ERLIN1 (IntAct/BioGRID) [PMID 28514442, 33961781]; ERLIN2 (IntAct/BioGRID) [PMID 28514442, 33961781]; FAM209A (IntAct/BioGRID) [PMID 32296183]; FGFR3 (IntAct) [PMID 32814053]; FIBCD1 (BioGRID) [PMID 33961781]; GJB3 (IntAct/BioGRID) [PMID 32296183]; GOLM1 (IntAct/BioGRID) [PMID 32296183]; GPR182 (IntAct/BioGRID) [PMID 28298427]; GPR37 (IntAct) [PMID 32814053].
TMUB2 interacts with GPX8 (IntAct/BioGRID) [PMID 32296183]; GRN (IntAct) [PMID 32814053]; GSN (IntAct) [PMID 32814053]; HNF4A (BIND) [PMID 14988562]; HSPB1 (IntAct) [PMID 32814053]; HTT (IntAct) [PMID 32814053]; IL10RA (IntAct/BioGRID) [PMID 32296183]; JPH3 (IntAct) [PMID 32814053]; KIF1B (IntAct) [PMID 32814053]; KISS1R (IntAct) [PMID 18772143]; LLCFC1 (BioGRID) [PMID 33961781]; LTB4R2 (IntAct/BioGRID) [PMID 28298427]; MS4A4A (IntAct/BioGRID) [PMID 32296183]; NEMP1 (IntAct/BioGRID) [PMID 32296183]; OR10H1 (BioGRID) [PMID 33961781]; OR2M7 (BioGRID) [PMID 33961781]; OR6T1 (BioGRID) [PMID 33961781]; PRKN (IntAct) [PMID 32814053]; REEP5 (IntAct/BioGRID) [PMID 28514442, 33961781]; RNF11 (IntAct) [PMID 32814053]; RNF185 (BioGRID) [PMID 32614325, 32738194, 33961781]; RNF4 (BioGRID) [PMID 29180619]; RNF5 (BioGRID) [PMID 32614325]; SGTA (IntAct/BioGRID) [PMID 21516116, 25416956]; SLC10A1 (IntAct/BioGRID) [PMID 32296183].
TMUB2 interacts with SLC15A1 (IntAct/BioGRID) [PMID 28514442, 33961781]; SLC22A8 (BioGRID) [PMID 33961781]; SLC5A6 (BioGRID) [PMID 33961781]; SPRED1 (IntAct) [PMID 32814053]; THSD7A (IntAct/BioGRID) [PMID 32296183]; TMEM259 (IntAct/BioGRID) [PMID 28514442, 32738194, 33961781]; TMEM52B (IntAct/BioGRID) [PMID 32296183]; TMUB1 (IntAct/BioGRID) [PMID 28514442, 33961781]; TSC1 (IntAct) [PMID 32814053]; UBQLN1 (IntAct/BioGRID) [PMID 25416956, 32814053]; UBQLN2 (BioGRID) [PMID 33277362]; UPK1B (IntAct/BioGRID) [PMID 32296183]; WFS1 (IntAct) [PMID 32814053].